Organism: Mus musculus
Source: miEAA, GO Annotations indirect mature

microRNAs (18):
mmu-miR-1192 mmu-miR-125a-5p mmu-miR-125b-5p mmu-miR-1894-5p mmu-miR-19b-3p mmu-miR-204-5p mmu-miR-211-5p mmu-miR-21a-3p mmu-miR-24-3p mmu-miR-301b-3p mmu-miR-3108-5p mmu-miR-343 mmu-miR-3473c mmu-miR-351-5p mmu-miR-495-3p mmu-miR-7a-1-3p mmu-miR-7a-2-3p mmu-miR-9-5p

microRNA set: synaptic transmission, dopaminergic (GO:0001963)
